Phenotype: sensitive to manganese
Species: Schizosaccharomyces pombe
Database: PomBase single-locus phenotype annotations
Description: A phenotype observed in the vegetative growth phase of the life cycle in which cells show increased sensitivity to manganese. Cells stop growing (and may die) at a concentration of manganese ions that allows wild type cells to grow.
Identifier: FYPO:0006579
Synonyms: hypersensitive to manganese; sensitive to manganese during vegetative growth; sensitive to manganese ions
Parent terms: is a increased sensitivity to chemical during vegetative growth

Genes whose perturbation gives this phenotype (14):
- atg8 (autophagy-associated protein Atg8): atg8delta (deletion, cell growth assay) PMID:30451685
- cwh43 (glycosylceramide biosynthesis protein): cwh43-G300E (amino_acid_mutation, Not assayed or wild type, cell growth assay) PMID:31201205; cwh43-G753R (amino_acid_mutation, Not assayed or wild type, cell growth assay) PMID:31201205
- did4 (ESCRT-III subunit protein DID4): did4delta (deletion, cell growth assay) PMID:29856841
- dot2 (ESCRT-II subunit protein Dot2): dot2delta (deletion, cell growth assay) PMID:29856841
- fio1 (Fe transporter/Cu oxidase Fio1): fio1delta (deletion, cell growth assay) PMID:35079912
- frp1 (Fe(3+)-chelate reductase Frp1): frp1delta (deletion, cell growth assay) PMID:35079912
- gdt1 (GDT1-like protein): gdt1delta (deletion, cell growth assay) PMID:42742843
- hfl1 (transporter Hfl1): hfl1delta (deletion, cell growth assay) PMID:30451685
- pmr1 (P-type calcium transport ATPase Pmr1): pmr1delta (deletion, cell growth assay) PMID:14723709; pmr1delta (deletion, cell growth assay) PMID:31201205
- sst4 (ESCRT 0 complex subunit sst4): sst4delta (deletion, cell growth assay) PMID:29856841
- vps20 (ESCRT-III subunit protein VPS20): vps20delta (deletion, cell growth assay) PMID:29856841
- vps25 (ESCRT-II subunit protein VPS25): vps25delta (deletion, cell growth assay) PMID:29856841
- vps32 (ESCRT-III subunit protein Vps32): vps32delta (deletion, cell growth assay) PMID:29856841
- vps36 (ESCRT-II subunit protein VPS36): vps36delta (deletion, cell growth assay) PMID:29856841
